GO term: negative regulation of protein catabolic process
Species: Homo sapiens
Database: Gene Ontology annotations
Description: Any process that stops, prevents or reduces the frequency, rate or extent of protein catabolic process.
Identifier: GO:0042177
Synonyms: down regulation of cellular protein breakdown; down regulation of cellular protein catabolic process; down regulation of cellular protein catabolism; down regulation of cellular protein degradation; down regulation of protein catabolic process; down-regulation of cellular protein breakdown
Parent terms: is a negative regulation of catabolic process; is a regulation of protein catabolic process; is a negative regulation of protein metabolic process
Regulates: negatively regulates protein catabolic process
Child terms with annotated genes: negative regulation of low-density lipoprotein particle receptor catabolic process (3); negative regulation of membrane protein ectodomain proteolysis (7); negative regulation of elastin catabolic process (1); negative regulation of proteasomal protein catabolic process (57); negative regulation of protein catabolic process in the vacuole (5); negative regulation of chaperone-mediated autophagy (3); negative regulation of ubiquitin-dependent protein catabolic process (57)
Aspect: biological process
Evidence codes: IBA biological aspect of ancestor; IDA direct assay; IEA electronic annotation; IMP mutant phenotype; ISS sequence or structural similarity; NAS non-traceable author statement

Genes annotated directly (33):
- ADGRB1 (adhesion G protein-coupled receptor B1): involved in, ISS; IEA
- AGAP2 (ArfGAP with GTPase domain, ankyrin repeat and PH domain 2): acts upstream of or within, IDA PMID:18374643
- ATRAID (all-trans retinoic acid induced differentiation factor): involved in, IDA PMID:21723284
- AZIN1 (antizyme inhibitor 1): involved in, IDA PMID:17900240; IBA
- AZIN2 (antizyme inhibitor 2): involved in, IDA PMID:17900240; IBA
- CDK5RAP3 (CDK5 regulatory subunit associated protein 3): involved in, IDA PMID:16173922
- CYP51A1 (cytochrome P450 family 51 subfamily A member 1): involved in, ISS (occurs in microglial cell; occurs in extracellular region; part of negative regulation of amyloid-beta clearance; has input IDE); IEA
- DAB2IP (DAB2 interacting protein): involved in, IDA PMID:19903888
- EGFR (epidermal growth factor receptor): involved in, IDA PMID:17115032
- FLNA (filamin A): involved in, IMP PMID:18322202
- FMN2 (formin 2): involved in, IMP PMID:23375502
- HMGCR (3-hydroxy-3-methylglutaryl-CoA reductase): involved in, ISS (occurs in microglial cell; occurs in extracellular region; part of negative regulation of amyloid-beta clearance; has input IDE); IEA
- INS (insulin): involved in, IDA PMID:15185208
- IRAK3 (interleukin 1 receptor associated kinase 3): involved in, IMP PMID:17379480; IEA
- MAD2L1 (mitotic arrest deficient 2 like 1): involved in, IDA PMID:11459825
- MAD2L2 (mitotic arrest deficient 2 like 2): involved in, IDA PMID:11459826
- MDM4 (MDM4 regulator of p53): involved in, IMP PMID:10608892
- NELL1 (neural EGFL like 1): involved in, IDA PMID:21723284
- NQO1 (NAD(P)H quinone dehydrogenase 1): involved in, IDA PMID:15687255
- PHB1 (prohibitin 1): involved in, IMP (has input F2R) PMID:24732013
- PHF20L1 (PHD finger protein 20 like 1): involved in, IMP PMID:29358331
- PIN1 (peptidylprolyl cis/trans isomerase, NIMA-interacting 1): involved in, IDA (has input CTNNB1) PMID:11533658
- PRKCG (protein kinase C gamma): involved in, IDA PMID:15808853
- RGP1 (RGP1 partner of RAB6A GEF complex): involved in, IMP PMID:23091056
- RIC1 (RIC1 partner of RAB6A GEF complex): involved in, IMP PMID:23091056
- RILP (Rab interacting lysosomal protein): involved in, IDA (has input EGF) PMID:17010938
- SERPINB12 (serpin family B member 12): involved in, NAS PMID:11604408
- SF3B3 (splicing factor 3b subunit 3): involved in, IDA PMID:23951410
- SIRT2 (sirtuin 2): involved in, IMP PMID:20543840
- SNX12 (sorting nexin 12): involved in, IDA (has input EGFR) PMID:22719997; IEA
- SNX3 (sorting nexin 3): involved in, IDA PMID:18767904; IEA
- TRIM40 (tripartite motif containing 40): involved in, IDA PMID:21474709
- UFSP2 (UFM1 specific peptidase 2): involved in, IDA PMID:36543799

Genes annotated directly: involved in, IEA (4):
SMAD3 SMAD4 NOS2 PARK7

Further genes annotated to more specific terms (87):
SNCA, RYBP, ARHGAP5-AS1, MIR128-1, PTPN3, USP26, TAF9, ALAD, TIMP4, N4BP1, MAP1A, OGT, HSP90AB1, AQP11, CCAR2, UCHL5, KAT2B, CTSA, CAMLG, ATP13A2, QRICH2, PRMT6, GIPC1, SGTA, USP38,
KAT2A, TTC36, HFE, UBXN1, TAF1, DMWD, ANXA2, SVIP, BAG6, WDR20, HIPK2, USP25, SNRNP70, FURIN, GABARAPL2, USP9X, FBXO32, OPHN1, TLK2, NOP53, VPS35, TIMP1, CSNK2A2, CST3, PSME3IP1,
F8A1, UBXN2A, STYX, CSNK2A1, CBX4, RPL5, STK33, PDCL3, BAG5, USP8, LAPTM4B, FHIT, KLHL40, CDKN2A, USP7, TIMP3, USP5, WAC, LAMP3, TIMP2, USP14, PSEN1, PSMF1, EIF3H, PCSK5,
PANO1, CSNK2B, ROCK1, DDRGK1, RPS7, PML, TRIM39, MARCHF7, RPL11, IL10, RPL23, MGAT3
